Relations of Homo sapiens SCRT1 in curated interaction databases, through Pathway Commons

SCRT1 interacts with IMPDH1 (BioGRID) [PMID 33961781]; KLHDC10 (BioGRID) [PMID 33961781]; MAP2K5 (BioGRID) [PMID 36736316]; NES (BioGRID) [PMID 33961781]; PRMT9 (BioGRID) [PMID 33961781]; SORL1 (BioGRID) [PMID 33961781]; VRK3 (BioGRID) [PMID 33961781]; WWP1 (BioGRID) [PMID 33961781]; ZNF579 (BioGRID) [PMID 33961781].